Ganglioside GT3 (d18:1/26:0)
Homo sapiens, Harmonizome dataset HMDB Metabolites of Enzymes

Link: http://www.hmdb.ca/metabolites/HMDB12080
Set type: metabolite
Association: protein-metabolite associations by manual literature curation
Measurement: association by literature curation

Genes (39):
B3GALT5 B3GNT5 CD1A CD1B CD1C CD1D CD1E CPTP GBA2 GBGT1 GLTP GLTPD2 GM2A GPAA1 LBP NPC2 PIGA PIGB PIGC PIGF PIGG PIGH PIGK PIGL PIGM
PIGN PIGO PIGP PIGQ PIGS PIGT PIGU PIGV PIGW PIGX PIGY PIGZ PLEKHA8 PLEKHA8P1
